# histone H3K14 ubiquitin ligase activity

Organism: Candida albicans SC5314
Source: Gene Ontology annotations
Aspect: molecular function
Evidence codes: IEA electronic annotation

Catalysis of the transfer of a ubiquitin molecule to histone 3 at the lysine-14 residue.

Genes annotated directly (1):
- HRT1 (SCF ubiquitin ligase complex subunit): enables, IEA

Identifier: GO:0140851
Synonyms: histone H3-K14 ubiquitin ligase activity; histone ubiquitin ligase activity (H3-K14 specific)
Parent terms: is a histone H3 ubiquitin ligase activity
